# plastid DNA replication

Organism: Arabidopsis thaliana
Source: Gene Ontology annotations
Aspect: biological process
Evidence codes: IEA electronic annotation; IMP mutant phenotype

The process in which new strands of DNA are synthesized in a plastid.

Genes annotated directly (2):
- POLGAMMA1 (polymerase gamma 1): acts upstream of or within, IMP PMID:21427281 | involved in, IMP PMID:21427281; IEA
- POLGAMMA2 (polymerase gamma 2): acts upstream of or within, IMP PMID:21427281 | involved in, IEA

Identifier: GO:0033259
Synonyms: replication of plastid DNA
Parent terms: is a DNA-templated DNA replication; is a plastid DNA metabolic process
